WP143 Fatty Acid Beta Oxidation
Homo sapiens, miEAA, miRWalk Pathways mature

microRNAs (52):
hsa-let-7b-5p, hsa-miR-1-3p, hsa-miR-100-5p, hsa-miR-10a-5p, hsa-miR-10b-5p, hsa-miR-1229-3p, hsa-miR-124-3p, hsa-miR-125a-5p, hsa-miR-1260b, hsa-miR-128-3p, hsa-miR-132-3p, hsa-miR-138-5p, hsa-miR-148b-3p, hsa-miR-151a-3p, hsa-miR-152-3p, hsa-miR-155-5p, hsa-miR-15a-5p, hsa-miR-15b-5p, hsa-miR-16-5p, hsa-miR-186-5p, hsa-miR-191-5p, hsa-miR-192-5p, hsa-miR-193b-3p, hsa-miR-195-5p, hsa-miR-197-3p,
hsa-miR-20a-5p, hsa-miR-21-5p, hsa-miR-215-5p, hsa-miR-221-3p, hsa-miR-23b-3p, hsa-miR-26b-5p, hsa-miR-29a-3p, hsa-miR-30a-5p, hsa-miR-31-3p, hsa-miR-320a-3p, hsa-miR-320b, hsa-miR-331-3p, hsa-miR-335-5p, hsa-miR-340-5p, hsa-miR-34a-5p, hsa-miR-370-3p, hsa-miR-375-3p, hsa-miR-378a-3p, hsa-miR-421, hsa-miR-484, hsa-miR-615-3p, hsa-miR-877-3p, hsa-miR-877-5p, hsa-miR-92a-3p, hsa-miR-93-3p,
hsa-miR-98-5p, hsa-miR-99a-5p
